Organism: Homo sapiens
Source: Harmonizome dataset DisGeNET Gene-Disease Associations
Set type: disease
Association: gene-disease associations curated from genetic association studies
Measurement: genetic association by data aggregation from genome-wide association and other genetic association studies

Genes (15):
- CD36 (CD36 molecule (CD36 blood group))
- DNAAF3 (dynein axonemal assembly factor 3)
- DNAH5 (dynein axonemal heavy chain 5)
- DNAI1 (dynein axonemal intermediate chain 1)
- GP9 (glycoprotein IX platelet)
- HPSE (heparanase)
- ITGA2B (integrin subunit alpha 2b)
- PC (pyruvate carboxylase)
- PCBD1 (pterin-4 alpha-carbinolamine dehydratase 1)
- PLA2G1B (phospholipase A2 group IB)
- PLA2G2A (phospholipase A2 group IIA)
- PLA2G6 (phospholipase A2 group VI)
- PROC (protein C, inactivator of coagulation factors Va and VIIIa)
- PROS1 (protein S)
- SAMD9 (sterile alpha motif domain containing 9)

Set: Neonatal Thrombocytopenia (Disorder)
Link: https://www.disgenet.org/browser/0/1/0/C0221028
